Disease: hemochromatosis
Species: Xenopus tropicalis
Database: Alliance of Genome Resources disease annotations
Description: A metal metabolism disorder characterized by the accumulation of iron in various organs of the body.
Identifier: DOID:2352
Synonyms: bronzed cirrhosis; bronze diabetes; Familial Hemochromatoses; Familial Hemochromatosis; Genetic Hemochromatoses; Genetic Hemochromatosis
Parent terms: is a metal metabolism disorder; is a Iron Overload
Child terms with annotated genes: hemochromatosis type 4 (2); hemochromatosis type 1 (27); hemochromatosis type 3 (1); hemochromatosis type 5 (1); hemochromatosis type 2 (2)
Evidence codes: IEA electronic annotation

Associated genes (34):
- mhc1-uba7.2 (major histocompatibility complex, class 1, UB alpha chain, subfamily 7, member 2): implicated via orthology, IEA based on HFE (Hsa)
- mhc1-uba7.6 (major histocompatibility complex, class 1, UB alpha chain, subfamily 7, member 6): implicated via orthology, IEA based on HFE (Hsa)
- mhc1-uba1.2 (major histocompatibility complex, class 1, UB alpha chain, subfamily 1, member 2): implicated via orthology, IEA based on HFE (Hsa)
- mhc1-uba14 (major histocompatibility complex, class 1, UB alpha chain, subfamily 14): implicated via orthology, IEA based on HFE (Hsa)
- mhc1-uba16.3 (major histocompatibility complex, class 1, UB alpha chain, subfamily 16, member 3): implicated via orthology, IEA based on HFE (Hsa)
- alas2 (5'-aminolevulinate synthase 2): implicated via orthology, IEA based on ALAS2 (Hsa)
- azgp1 (provisional) (alpha-2-glycoprotein 1, zinc-binding (provisional)): implicated via orthology, IEA based on HFE (Hsa)
- mhc1-uba6 (major histocompatibility complex, class 1, UB alpha chain, subfamily 6, member 1): implicated via orthology, IEA based on HFE (Hsa)
- mhc1-uba13 (major histocompatibility complex, class 1, UB alpha chain, subfamily 13, member 1): implicated via orthology, IEA based on HFE (Hsa)
- mhc1-uaa (major histocompatibility complex, class I, UA alpha chain): implicated via orthology, IEA based on HFE (Hsa)
- mhc1-uba5 (major histocompatibility complex, class 1, UB alpha chain, subfamily 5): implicated via orthology, IEA based on HFE (Hsa)
- hjv (hemojuvelin BMP co-receptor): implicated via orthology, IEA based on HJV (Hsa)
- mr1l (major histocompatibility complex, class I-related like): implicated via orthology, IEA based on HFE (Hsa)
- mhc1-uba15 (major histocompatibility complex, class 1, UB alpha chain, subfamily 15): implicated via orthology, IEA based on HFE (Hsa)
- LOC100490728 (major histocompatibility complex class I-related gene protein-like): implicated via orthology, IEA based on HFE (Hsa)
- mhc1-uba16.2 (major histocompatibility complex, class 1, UB alpha chain, subfamily 16 member 2): implicated via orthology, IEA based on HFE (Hsa)
- mhc1-uba2.2 (major histocompatibility complex, class 1, UB alpha chain, subfamily 2, member 2): implicated via orthology, IEA based on HFE (Hsa)
- alad (aminolevulinate dehydratase): implicated via orthology, IEA based on Alad (Rno)
- mhc1-uba13.3 (major histocompatibility complex, class 1, UB alpha chain, subfamily 13, member 3): implicated via orthology, IEA based on HFE (Hsa)
- mhc1-uba7.4 (major histocompatibility complex, class 1, UB alpha chain, subfamily 7, member 4): implicated via orthology, IEA based on HFE (Hsa)
- mhc1-uda (major histocompatibility complex, class 1, UD alpha chain): implicated via orthology, IEA based on HFE (Hsa)
- mhc1-uba16 (major histocompatibility complex, class 1, UB alpha chain, subfamily 16, member 1): implicated via orthology, IEA based on HFE (Hsa)
- b2m (beta-2-microglobulin): implicated via orthology, IEA based on B2m (Mmu)
- hmox1 (heme oxygenase 1): implicated via orthology, IEA based on Hmox1 (Mmu)
- mhc1-uba13.2 (major histocompatibility complex, class 1, UB alpha chain, subfamily 13, member 2): implicated via orthology, IEA based on HFE (Hsa)
- tnf (tumor necrosis factor): implicated via orthology, IEA based on TNF (Hsa)
- mhc1-uba13.4 (major histocompatibility complex, class 1, UB alpha chain, subfamily 13, member 4): implicated via orthology, IEA based on HFE (Hsa)
- tfr2 (transferrin receptor 2): implicated via orthology, IEA based on TFR2 (Hsa)
- mhc1-uba7.3 (major histocompatibility complex, class 1, UB alpha chain, subfamily 7, member 3): implicated via orthology, IEA based on HFE (Hsa)
- mhc1-uca (major histocompatibility complex, class 1, UC alpha chain): implicated via orthology, IEA based on HFE (Hsa)
- mhc1-uba7.5 (major histocompatibility complex, class 1, UB alpha chain, subfamily 7, member 5): implicated via orthology, IEA based on HFE (Hsa)
- hamp (hepcidin 1): implicated via orthology, IEA based on HAMP (Hsa)
- mhc1-uba12 (major histocompatibility complex, class 1, UB alpha chain, subfamily 12): implicated via orthology, IEA based on HFE (Hsa)
- mhc1-uba4 (major histocompatibility complex, class 1, UB alpha chain, subfamily 4): implicated via orthology, IEA based on HFE (Hsa)

Further genes annotated to more specific terms (4):
bmp2 fthi LOC100492409 slc40a1
